Disease: histidinemia
Species: Rattus norvegicus
Database: Rat Genome Database disease ontology annotations
Description: A histidine metabolism disease characterized by a deficiency of the enzyme histidase.
Identifier: DOID:0060168
Synonyms: deficiency in histidase; HAL deficiency; HIS DEFICIENCY; Histidase deficiency; histidine ammonia-lyase deficiency; histidinuria
Parent terms: is a histidine metabolism disease
Evidence codes: ISO sequence orthology

Genes annotated directly (1):
- Hal (histidine ammonia lyase): ISO from CTD; ISO from OMIM; ISO from ClinVar PMID:15173056
